# NARP syndrome

Organism: Rattus norvegicus
Source: Rat Genome Database disease ontology annotations
Evidence codes: ISO sequence orthology

A mitochondrial metabolism disease characterized by developmental delay, retinitis pigmentosa, dementia, seizures, ataxia, proximal neurogenic muscle weakness, and sensory neuropathy that has material basis in heteroplasmic mutation in the mitochondrial gene MTATP6.

Genes annotated directly (1):
- mt-Atp6 (ATP synthase 6, mitochondrial): ISO PMID:11843698; ISO from ClinVar PMID:16217706; ISO from CTD PMID:27129022

Identifier: DOID:0111273
Synonyms: neurogenic muscle weakness, ataxia, and retinitis pigmentosa; neurogenic muscle weakness-ataxia-retinitis pigmentosa syndrome; neuropathy, ataxia and retinitis pigmentosa; neuropathy, ataxia, retinitis pigmentosa syndrome
Parent terms: is a retinitis pigmentosa; is a mitochondrial myopathy
